KRT4 (Homo sapiens): relations recorded in curated interaction databases

KRT4 interacts with ATG4B (IntAct/BioGRID) [PMID 20562859]; ATG9A (BioGRID) [PMID 34369648]; BAG1 (BioGRID) [PMID 34428256]; C14orf119 (IntAct/BioGRID) [PMID 32296183]; CCDC57 (IntAct/BioGRID) [PMID 32296183]; CEP57 (IntAct/BioGRID) [PMID 32296183]; CHD3 (BioGRID) [PMID 28977666]; CRK (BioGRID) [PMID 19380743]; CUL3 (IntAct/BioGRID) [PMID 21145461]; CYLD (BioGRID) [PMID 27591049]; DDX39B (BioGRID) [PMID 32989256]; DDX3X (BioGRID) [PMID 34445801]; ECI2 (IntAct) [PMID 29426014]; EPPK1 (BioGRID) [PMID 33961781]; EPS15 (BioGRID) [PMID 19380743]; ESR1 (IntAct) [PMID 25604459]; ESR2 (IntAct) [PMID 25604459]; FHIP1A (IntAct) [PMID 34882091]; FHIP1B (IntAct) [PMID 34882091]; FHIP2A (IntAct) [PMID 34882091]; GABARAPL1 (IntAct) [PMID 20562859]; GRB2 (BioGRID) [PMID 19380743]; HEXIM1 (BioGRID) [PMID 29845934]; KRT13 (IntAct/BioGRID) [PMID 25416956, 31515488, 32296183]; KRT15 (IntAct/BioGRID) [PMID 25416956, 32296183].
KRT4 interacts with KRT16 (IntAct/BioGRID) [PMID 32296183]; KRT19 (IntAct/BioGRID) [PMID 32296183]; KRT24 (IntAct/BioGRID) [PMID 32296183]; KRT25 (IntAct/BioGRID) [PMID 32296183]; KRT27 (IntAct/BioGRID) [PMID 32296183]; KRT28 (IntAct/BioGRID) [PMID 32296183]; KRT31 (IntAct/BioGRID) [PMID 32296183]; KRT33B (IntAct/BioGRID) [PMID 25416956, 31515488, 32296183]; KRT35 (IntAct/BioGRID) [PMID 32296183]; KRT36 (IntAct/BioGRID) [PMID 32296183]; KRT37 (IntAct/BioGRID) [PMID 32296183]; KRT38 (IntAct/BioGRID) [PMID 25416956, 29892012, 31515488, 32296183]; KRT40 (IntAct/BioGRID) [PMID 25416956, 31515488, 32296183]; LARP7 (BioGRID) [PMID 29845934]; LATS1 (BioGRID) [PMID 35941108]; METTL14 (IntAct/BioGRID) [PMID 29507755]; MYC (BioGRID) [PMID 35013218]; NSMAF (IntAct) [PMID 20562859]; NUMA1 (IntAct/BioGRID) [PMID 30021884, 33961781]; PIH1D1 (BioGRID) [PMID 28515276]; PIK3R2 (BioGRID) [PMID 19380743]; PPP1R13B (IntAct/BioGRID) [PMID 32296183]; PRKN (BioGRID) [PMID 35256949]; RNF208 (BioGRID) [PMID 31862882]; SHC1 (BioGRID) [PMID 19380743].
KRT4 interacts with SLX1A (IntAct) [PMID 19596235]; SLX1B (IntAct) [PMID 19596235]; SLX4 (IntAct) [PMID 19596235]; SLX4IP (IntAct) [PMID 19596235]; SQSTM1 (IntAct) [PMID 20562859]; THOC2 (IntAct/BioGRID) [PMID 26496610]; TRIM54 (IntAct/BioGRID) [PMID 31391242, 32296183]; TRIM67 (BioGRID) [PMID 36215168]; TUBGCP4 (IntAct/BioGRID) [PMID 32296183]; UBASH3B (BioGRID) [PMID 19380743]; UCHL1 (IntAct/BioGRID) [PMID 19615732]; USP1 (IntAct/BioGRID) [PMID 19615732]; USP25 (IntAct/BioGRID) [PMID 19615732]; USPL1 (IntAct/BioGRID) [PMID 19615732]; WWC1 (IntAct) [PMID 28514442]; WWOX (BioGRID) [PMID 24550385]; ZUP1 (BioGRID) [PMID 29563501].